Organism: Danio rerio
Source: Gene Ontology annotations
Aspect: biological process
Evidence codes: IMP mutant phenotype

Genes annotated directly (1):
- klf2a (KLF transcription factor 2a): acts upstream of or within, IMP PMID:19924233

GO term: endocardial cushion cell development
The process whose specific outcome is the progression of an endocardial cushion cell over time, from its formation to the mature state.
Identifier: GO:0061444
Parent terms: is a cardiac cell development; part of endocardial cushion cell differentiation
